Notch receptor processing
Homo sapiens, Harmonizome dataset GO Biological Process Annotations 2023

The series of successive proteolytic cleavages of the Notch protein, which result in an active form of the receptor. (Gene Ontology, GO_0007220)

Link: http://amigo.geneontology.org/amigo/term/GO_0007220
Set type: biological process
Association: gene-biological process associations from curated gene annotations
Measurement: association by literature curation

Genes (8):
ADAM17, APH1A, APH1B, GALNT11, NCSTN, PSEN1, PSEN2, PSENEN
